# ZNF208 (zinc finger protein 208)

Organism: Homo sapiens
Source: ChEA3, GTEx co-expression library
Content: the 300 genes whose expression follows the factor's most closely across GTEx samples

Co-expressed genes (300):
ZNF676, RBPMS2, TPM1, CACNA1C, CRIP2, MYBPC3, RYR2, DAND5, POPDC2, TNNT2, SLC41A1, PDE3A, SCN5A, PLN, TNNI3, RNF207, SLC4A3, CASQ2, NKX2-5, PLA2G5, PXDNL, RD3L, EXOG, CBY1, NAV2-AS2,
TECRL, TEAD2, TNNI3K, LINC02517, NEBL, ITGB1BP2, MTUS2, MXRA7, PKIG, NALF2, SLC8A1, LINC02502, FHOD3, LINC00881, NPY6RP, TMEM67, HACD1, UQCRB, DPY19L2, LAMB2, PPFIBP1, IGSF5, ZNF728, PPP1R12B, PCDHB15,
LINC01844, MYOZ2, EIF1B, ACTC1, HSPB7, SCMH1, PABPC4L, FHL2, CSDC2, TSPAN18, PAM, FITM2, FABP3, CHRM2, CISTR, NTMT2, RBM20, CDH2, LRRC10, LINC01460, SORBS2, DMPK, SLC25A4, KCNH2, CCND2,
GJA3, COX7C, PDE1C, ITGA9, KRABD3, MSRB2, LINC01954, CCDC141, HAND2, CCDC9B, ISCU, PKP2, RNF150, CACNA1C-IT2, ZNF780B, TBX5, HSPB3, LIMS2, PPP1R12C, ZDHHC15, CCDC8, KCNJ8, LINC01186, PLCXD3, NDUFA11,
ADCY6, TBX20, PPM1K, ZNF154, SLC12A4, PRDM11, JPH2, DAGLB, ATP5PF, NRTN, SMC2-DT, IFTAP, C6orf89, SRF, GFOD3P, MYLK3, IFT43, ACOT11, LINC00923, SNURF, XPR1, ADCY5, HRC, NDUFAB1, PLEKHA3,
CORIN, BCAP29, MICOS10, RBPMS, MYH7B, ASAH1, KLHL7, NOAZFP, NMRK2, PGM5, GATA4, TBC1D1, NEK9, LINC01266, NDUFS5, HAND2-AS1, MAGI2-AS3, ANKRD1, C8orf88, PTGFRN, ZSCAN18, LRRC49, FILIP1, MRPS25, BBS12,
RHOQ, LINC01278, ITGA7, LINC01128, NDUFA8, PALLD, LINC01545, ATP5MG, FGF12, KANK2, NDUFA1, A4GALT, TMEM245, MT1HL1, NDUFB2, TRPC1, CACNB2, COX7B, SLMAP, WDR31, MGST3, FGF18, VIPR2, MDH1, MIR100HG,
C14orf180, PRKAG2, CTF1, LDB3, CSRP3, DMAC2, PBX3, ZNF559, COX6C, SSTR5, NUDT4, ATP5PO, LAPTM4B, ANAPC16, GPD2, SLC27A6, BMPR1A, MFN2, LARP7, DHX35, PLCL1, ADPRHL1, HHATL, RARB, RDH14,
NIBAN1, GXYLT2, ADAMTS7, RIN1, MLYCD, NDUFB1, EFEMP2, PARM1, MYL3, MTCP1, MPDZ, CDIN1, ABI1, ZNF727, SRGAP3-AS4, RAB11B, RILPL1, ZNF135, NDUFA13, MYOCD, OBSL1, NGF, EBF4, PDHA1, CKMT2,
WFS1, LURAP1, TENM2, TMEM178B, RAMP1, TIMMDC1, SYDE2, ENG, ADAMTSL3, PCOLCE2, EDA, TCTN1, GUCY1A1, WNK2, SLC16A12-AS1, LINC01880, VLDLR, B3GNT9, HEMK2, GJC1, ALG6, CPT1B, BROX, DUSP3, FUNDC2,
PRUNE1, CRELD1, NTN1, RABGAP1L, VEGFB, AOPEP, SLC12A7, CLN6, RGS3, HCN4, INAFM2, HTRA3, TBC1D2, MYOM2, SMAD9, COX7A1, VPS33B, OXCT1, ARHGEF17, MYL7, MTA1, UQCC5, HEYL, EID1, TINAGL1,
LINC01505, LCORL, INPPL1, QRFPR, ID3, MTFR1L, LTBP3, TFAP4, POMGNT1, COX20, NES, KLHL23, LDHB, HSPB8, COL4A4, SNRPN, ABL1, MYZAP, ILK, MCRS1, B3GALNT1, PTP4A3, SIX5, MPC1, FAM219B
